Organism: Homo sapiens
Source: Harmonizome dataset GeneRIF Biological Term Annotations
Set type: biological term
Association: gene-biological term associations from literature-supported statements describing functions of genes
Measurement: association by literature curation

Genes (173):
ACVR2A, ADAM12, AGT, AHSP, ANGPT2, APC, APOA1, APOE, ARID1A, ARID1B, ARID2, ARMS2, ARNT, ASB9, BCS1L, BIRC8, BRAF, BRCA1, BRCA2, BRIP1, BSG, CASP9, CBS, CCL2, CCL3,
CCL5, CD14, CD40, CD40LG, CDK2AP1, CDKN2A, CFTR, CHEK2, CHIT1, CLOCK, CP, CPT2, CREB3L1, CRP, CRYAB, CRYBB1, CSTA, CUL5, CX3CL1, CX3CR1, CYP2C8, DAB1, DICER1, DMPK, EDEM1,
EGFR, ELOB, ELOC, F13A1, F2R, FABP4, FBXO5, FCGR2A, FGF1, FGFR1, FGG, FHIT, FLT1, FN1, FOXP3, FYB1, GAN, GDF15, GNB3, HBA1, HBA2, HBB, HBE1, HIF1A, HLA-DPB1,
HMGB1, HP, HTT, HUS1, ICAM1, IFNG, IL18, IL6, ITGA2, ITGB2, ITGB3, KCNC3, KHSRP, KRAS, KYAT1, LAT, LEP, LIG4, LMO4, LPA, MEN1, MGMT, MIIP, MIR1-1, MIR24-1,
MLH1, MMP8, MMP9, MOCS2, MORF4, MPO, MRE11, MSH2, MSH6, MYC, MYH9, NAT1, NCOA3, NDE1, NOS3, NPPB, NPR3, NTN1, PABPC1, PAFAH1B1, PANK2, PAPPA, PARP1, PECAM1, PLA2G2A,
PLA2G7, PMS2, PNOC, PON1, PRKAR1A, PROS1, PTEN, PTTG1, PTX3, RAD50, RMRP, ROBO2, S100A8, S100A9, SCAPER, SELENOP, SEPTIN2, SFRP2, SFRP5, SKP1, SMAD4, SOD1, SP7, SPTA1, SSRP1,
SUPT16H, TAPBP, TBP, TGFB1, TGFBI, TGFBR2, TIMP1, TLR4, TNF, TNNI3, TP53, TPI1, TRNT1, TTR, UCP2, UNC5B, USF1, UVRAG, VASP, VEGFA, VKORC1, XRCC4, YWHAZ

Gene set: unstable
